negative regulation of mitochondrial electron transport, NADH to ubiquinone
Macaca mulatta, Gene Ontology annotations

Any process that stops, prevents or reduces the frequency, rate or extent of mitochondrial electron transport, NADH to ubiquinone.

Identifier: GO:1902957
Synonyms: down regulation of mitochondrial electron transport, NADH to ubiquinone; down regulation of oxidative phosphorylation, NADH to ubiquinone; down-regulation of mitochondrial electron transport, NADH to ubiquinone; down-regulation of oxidative phosphorylation, NADH to ubiquinone; downregulation of mitochondrial electron transport, NADH to ubiquinone; downregulation of oxidative phosphorylation, NADH to ubiquinone
Parent terms: is a regulation of mitochondrial electron transport, NADH to ubiquinone; is a negative regulation of mitochondrial ATP synthesis coupled electron transport
Regulates: negatively regulates mitochondrial electron transport, NADH to ubiquinone
Aspect: biological process
Evidence codes: IEA electronic annotation

Genes annotated directly (1):
- COXFA4L2 (cytochrome c oxidase hypoxia associated subunit FA4L2): involved in, IEA
